Organism: Homo sapiens
Source: Probes & Drugs

Targets (41):
- CYP1A2 (cytochrome P450 family 1 subfamily A member 2): biochemical pActivity 5.3
- ABCB11 (ATP binding cassette subfamily B member 11): biochemical pActivity 4.61; cellular pActivity 4.82
- KMT2A (lysine methyltransferase 2A): biochemical pActivity 5.05
- ADRA1A (adrenoceptor alpha 1A): biochemical pActivity 4.97
- CYP2C9 (cytochrome P450 family 2 subfamily C member 9): biochemical pActivity 5.3
- CNR1 (cannabinoid receptor 1): biochemical pActivity 5.53
- PPARA (peroxisome proliferator activated receptor alpha): agonist; biochemical pActivity 4.52; cellular pActivity 4.47; drug target
- DRD3 (dopamine receptor D3): cellular pActivity 4.33
- RORC (RAR related orphan receptor C): biochemical pActivity 4.7
- CYP2C19 (cytochrome P450 family 2 subfamily C member 19): biochemical pActivity 5.1
- HTR2A (5-hydroxytryptamine receptor 2A): biochemical pActivity 5.39; cellular pActivity 5.94
- CYP3A4 (cytochrome P450 family 3 subfamily A member 4): biochemical pActivity 5.15
- MMP25 (matrix metallopeptidase 25): inhibitor
- FABP2 (fatty acid binding protein 2): biochemical pActivity 5.28
- LMNA (lamin A/C): biochemical pActivity 4.9
- NR1I2 (nuclear receptor subfamily 1 group I member 2): partial agonist
- MEN1 (menin 1): biochemical pActivity 5.05
- ABCG2 (ATP binding cassette subfamily G member 2 (JR blood group)): biochemical pActivity 5.29
- CHRM1 (cholinergic receptor muscarinic 1): biochemical pActivity 7.2
- PMP22 (peripheral myelin protein 22): biochemical pActivity 4.02
- SLC6A2 (solute carrier family 6 member 2): cellular pActivity 4.67
- PPARG (peroxisome proliferator activated receptor gamma): biochemical pActivity 5.32
- FFP: biochemical pActivity 4.95
- ACHE (acetylcholinesterase (Yt blood group)): cellular pActivity 4.81
- ATM (ATM serine/threonine kinase): biochemical pActivity 4.35
- FTL (ferritin light chain): biochemical pActivity 4.85
- NPSR1 (neuropeptide S receptor 1): biochemical pActivity 4.8
- USP2 (ubiquitin specific peptidase 2): biochemical pActivity 5.2
- HTR2C (5-hydroxytryptamine receptor 2C): cellular pActivity 5.76
- HPGD (15-hydroxyprostaglandin dehydrogenase): biochemical pActivity 4.7
- FABP1 (fatty acid binding protein 1): inhibitor; biochemical pActivity 7.82
- MAPT (microtubule associated protein tau): biochemical pActivity 5.35
- TDP1 (tyrosyl-DNA phosphodiesterase 1): biochemical pActivity 4.65
- BLM (BLM RecQ like helicase): biochemical pActivity 4.65
- ADORA3 (adenosine A3 receptor): biochemical pActivity 4.8; cellular pActivity 5.36
- NFO: biochemical pActivity 4.8
- MTOR (mechanistic target of rapamycin kinase): cellular pActivity 4.88
- MAPK1 (mitogen-activated protein kinase 1): biochemical pActivity 4.4
- TSHR (thyroid stimulating hormone receptor): biochemical pActivity 4.85
- SLC6A3 (solute carrier family 6 member 3): cellular pActivity 5.11
- ADRB3 (adrenoceptor beta 3): biochemical pActivity 4.84; cellular pActivity 4.03

Compound: FENOFIBRATE
